GO term: clathrin coat disassembly
Species: Rattus norvegicus
Database: Gene Ontology annotations
Description: The disaggregation of a clathrin coat into its constituent components; results in stripping or removing the clathrin coat from clathrin-coated vesicles (CCV) before fusing with their targets. CVVs transport cargo from plasma membrane and trans-Golgi to the endosomal system.
Identifier: GO:0072318
Synonyms: clathrin-coat disassembly; clathrin-coat uncoating; clathrin-coated vesicle uncoating
Parent terms: is a vesicle uncoating; part of clathrin-dependent endocytosis
Child terms with annotated genes: synaptic vesicle uncoating (2)
Aspect: biological process
Evidence codes: IBA biological aspect of ancestor; IDA direct assay; IEA electronic annotation; ISO sequence orthology; ISS sequence or structural similarity

Genes annotated directly (6):
- Hspa8 (heat shock protein family A (Hsp70) member 8): acts upstream of or within, ISO | involved in, IDA PMID:8363588; IDA PMID:8524399; IBA; IEA; 1 more
- Dnajc6 (DnaJ heat shock protein family (Hsp40) member C6): acts upstream of or within, ISO
- Cltc (clathrin heavy chain): involved in, ISS
- Haus8l2 (HAUS augmin-like complex, subunit 8 like 2): involved in, IEA
- AABR07048992.1: involved in, IEA
- Gak (cyclin G associated kinase): acts upstream of or within, ISO | involved in, IBA; ISO

Further genes annotated to more specific terms (1):
Synj1
